GO term: cell-cell junction
Species: Homo sapiens
Database: Gene Ontology annotations
Description: A cell junction that forms a connection between two or more cells of an organism; excludes direct cytoplasmic intercellular bridges, such as ring canals in insects.
Identifier: GO:0005911
Synonyms: intercellular junction
Parent terms: is a anchoring junction
Child terms with annotated genes: adherens junction (201); fascia adherens (9); gap junction (29); desmosome (31); paranodal junction (10); filtration diaphragm (8); apical junction complex (159); cell-cell contact zone (78); intercellular canaliculus (6); apical ectoplasmic specialization (1); basal ectoplasmic specialization (1); tight junction (140)
Aspect: cellular component
Further genes annotated only to more specific terms: 333
Evidence codes: IBA biological aspect of ancestor; IDA direct assay; IEA electronic annotation; IMP mutant phenotype; ISS sequence or structural similarity; TAS traceable author statement

Genes annotated directly (110):
- ACTB (actin beta): located in, IMP (part of microvascular endothelial cell) PMID:25753039
- ACTG1 (actin gamma 1): located in, IDA (part of intestinal epithelial cell) PMID:22855531
- ACTN1 (actinin alpha 1): located in, IDA (part of fibroblast) PMID:11223950
- ADAM17 (ADAM metallopeptidase domain 17): colocalizes with, IDA PMID:14970227
- ADGRB1 (adhesion G protein-coupled receptor B1): located in, TAS PMID:9647739
- ADGRL3 (adhesion G protein-coupled receptor L3): is active in, IBA | located in, ISS
- AFDN (afadin, adherens junction formation factor): located in, TAS PMID:10856295; IDA (part of endothelial cell of umbilical vein) PMID:19461049; IEA
- AHI1 (Abelson helper integration site 1): located in, IDA (part of kidney collecting duct epithelial cell) PMID:18633336
- AJUBA (ajuba LIM protein): located in, IDA PMID:12417594; IEA
- AMTN (amelotin): is active in, IBA | located in, IEA; ISS PMID:16787391
- APOLD1 (apolipoprotein L domain containing 1): located in, IDA PMID:35638551
- AQP3 (aquaporin 3 (Gill blood group)): located in, IDA PMID:18718702; IEA
- AQP7 (aquaporin 7): located in, IDA PMID:18718702
- CADM1 (cell adhesion molecule 1): located in, IEA; ISS PMID:12826663
- CADM3 (cell adhesion molecule 3): located in, IEA; ISS PMID:12826663
- CASK (calcium/calmodulin dependent serine protein kinase): is active in, IBA | located in, IDA PMID:18664494 | part of, IEA
- CDH2 (cadherin 2): located in, IDA PMID:7650039; IEA
- CDH24 (cadherin 24): located in, IDA PMID:12734196
- CDH5 (cadherin 5): located in, IDA (part of trophoblast cell; part of endothelial cell) PMID:15572031; IDA PMID:19996314; IDA PMID:20332120; IDA (part of cerebral cortex endothelial cell) PMID:21168935; 2 more
- CDSN (corneodesmosin): located in, TAS PMID:9395522
- CEACAM1 (CEA cell adhesion molecule 1): located in, IDA PMID:16291724
- CLDN2 (claudin 2): located in, IDA (part of colon epithelial cell) PMID:21415414
- CLDN3 (claudin 3): located in, IDA PMID:18774778; IEA
- CLDN4 (claudin 4): located in, IDA PMID:18774778
- CLDN5 (claudin 5): located in, IDA PMID:18065521; IDA (part of cerebral cortex endothelial cell) PMID:21168935; IDA (part of microvascular endothelial cell; part of endothelial cell of umbilical vein) PMID:23288152; IDA (part of lung microvascular endothelial cell) PMID:23626836; 2 more
- CLIC4 (CLIC family member 4): located in, IDA PMID:14569596
- CNKSR1 (connector enhancer of kinase suppressor of Ras 1): located in, TAS PMID:9814705
- CNN2 (calponin 2): located in, TAS PMID:8889829
- COL17A1 (collagen type XVII alpha 1 chain): located in, TAS PMID:9012408
- COPS3 (COP9 signalosome subunit 3): located in, IDA PMID:28891468
- CTNNA1 (catenin alpha 1): located in, IDA PMID:10460003; IDA PMID:7650039; IEA
- CTNNB1 (catenin beta 1): located in, IDA PMID:19151727; IDA PMID:19996314; IEA
- CTNND1 (catenin delta 1): located in, IDA PMID:12370829; IDA PMID:18343367
- CXADR (CXADR cell adhesion molecule): located in, IDA PMID:17675666; IDA PMID:20235596
- DLG1 (discs large MAGUK scaffold protein 1): located in, IDA (part of kidney cell) PMID:21615688
- DNMBP (dynamin binding protein): located in, IDA PMID:17015620
- DSC3 (desmocollin 3): located in, IDA PMID:19717567; TAS PMID:7929347; IEA
- DSG1 (desmoglein 1): colocalizes with, IDA PMID:7983064 | located in, IDA PMID:19717567
- DSG2 (desmoglein 2): located in, TAS PMID:8143788; IEA
- DSG3 (desmoglein 3): located in, IDA PMID:18343367; IDA PMID:19717567; IEA
- ECT2 (epithelial cell transforming 2): located in, IDA PMID:15254234
- EPB41L3 (erythrocyte membrane protein band 4.1 like 3): is active in, IBA | located in, IDA PMID:12234973
- ESAM (endothelial cell adhesion molecule): located in, IDA PMID:20298433
- F11R (F11 receptor): located in, TAS PMID:10395639; IEA
- FAT1 (FAT atypical cadherin 1): located in, IDA PMID:15148305; IEA
- FGFR4 (fibroblast growth factor receptor 4): colocalizes with, IDA PMID:20798051
- FLNA (filamin A): located in, IDA PMID:16291724
- FLOT1 (flotillin 1): located in, IDA PMID:25468996
- FSCN1 (fascin actin-bundling protein 1): located in, IDA PMID:9571235
- GAB1 (GRB2 associated binding protein 1): located in, IMP (part of endothelial cell of umbilical vein) PMID:26706435
- GJA1 (gap junction protein alpha 1): located in, IDA PMID:26604139; IDA PMID:34905516; IDA PMID:38375917; IEA
- GRHL2 (grainyhead like transcription factor 2): located in, IDA PMID:25152456
- HEG1 (heart development protein with EGF like domains 1): located in, IDA (part of endothelial cell of umbilical vein) PMID:26780829; IEA
- HEPACAM (hepatic and glial cell adhesion molecule): is active in, IBA | located in, IDA (part of axon; part of astrocyte) PMID:21419380
- HPN (hepsin): located in, ISS (part of spiral ganglion neuron)
- IGSF11 (immunoglobulin superfamily member 11): is active in, IBA | located in, IDA PMID:26595655
- ITGA5 (integrin subunit alpha 5): colocalizes with, IDA PMID:14970227
- ITGB3 (integrin subunit beta 3): located in, IDA (part of endothelial cell of umbilical vein) PMID:19461049
- JAM3 (junctional adhesion molecule 3): located in, IMP (part of endothelial cell of umbilical vein) PMID:19461049; IEA
- JUP (junction plakoglobin): located in, IDA PMID:10460003; IDA PMID:14661054; IDA PMID:1639850; IDA PMID:7650039; 2 more
- KIRREL1 (kirre like nephrin family adhesion molecule 1): is active in, IBA | located in, IDA PMID:21402783; IEA
- KIRREL2 (kirre like nephrin family adhesion molecule 2): is active in, IBA | located in, ISS; IEA
- KRIT1 (KRIT1 ankyrin repeat containing): located in, IDA PMID:20332120; IDA PMID:23007647
- LIMS1 (LIM zinc finger domain containing 1): is active in, IBA | located in, IMP (part of epithelial cell) PMID:20926685
- LIN7C (lin-7 cell polarity scaffold C): is active in, IBA | located in, IDA PMID:23201090; IEA
- MAGI1 (membrane associated guanylate kinase, WW and PDZ domain containing 1): is active in, IBA | located in, IDA PMID:20298433; TAS PMID:9647739; IEA
- MAP2K2 (mitogen-activated protein kinase kinase 2): located in, IDA (part of kidney cell) PMID:21615688
- MAPK15 (mitogen-activated protein kinase 15): located in, IDA PMID:29021280
- MLC1 (modulator of VRAC current 1): located in, IDA (part of axon; part of astrocyte) PMID:21419380; IEA
- MYADM (myeloid associated differentiation marker): is active in, IBA | located in, IDA (part of endothelium) PMID:23264465
- MYH2 (myosin heavy chain 2): located in, IMP (part of microvascular endothelial cell) PMID:25753039
- NECTIN2 (nectin cell adhesion molecule 2): located in, IDA PMID:9845526; IEA
- NPHP1 (nephrocystin 1): located in, IDA PMID:21565611
- NPHP4 (nephrocystin 4): located in, IDA PMID:21565611
- NPHS2 (NPHS2 stomatin family member, podocin): located in, IDA PMID:17675666
- OCLN (occludin): located in, IDA PMID:19332538; IDA (part of colon epithelial cell) PMID:21415414; IDA (part of endothelial cell of umbilical vein) PMID:23288152; IEA
- PAK1 (p21 (RAC1) activated kinase 1): located in, IDA PMID:12912914
- PAK2 (p21 (RAC1) activated kinase 2): located in, IMP (part of microvascular endothelial cell) PMID:25753039
- PARD3 (par-3 family cell polarity regulator): located in, IDA PMID:20332120; ISS; IEA
- PCDH1 (protocadherin 1): located in, TAS PMID:8508762
- PDZD2 (PDZ domain containing 2): located in, ISS PMID:12671685
- PECAM1 (platelet and endothelial cell adhesion molecule 1): located in, IDA (part of trophoblast cell; part of endothelial cell) PMID:15572031; IEA
- PKD2 (polycystin 2, transient receptor potential cation channel): colocalizes with, ISS; IEA
- PKP2 (plakophilin 2): located in, IDA PMID:23884246; TAS PMID:8922383; ISS; IEA
- PKP3 (plakophilin 3): located in, TAS PMID:10374265; IEA
- PKP4 (plakophilin 4): located in, IDA PMID:8937994
- PLEKHG4B (pleckstrin homology and RhoGEF domain containing G4B): located in, IDA PMID:33310911; IDA PMID:38088892
- PNN (pinin, desmosome associated protein): located in, TAS PMID:8922384
- PRKCZ (protein kinase C zeta): located in, IDA PMID:20332120
- PTK7 (protein tyrosine kinase 7 (inactive)): is active in, IBA | located in, IDA PMID:20837484; IEA
- PTPRJ (protein tyrosine phosphatase receptor type J): located in, IDA PMID:12370829; IDA PMID:19332538
- PTPRK (protein tyrosine phosphatase receptor type K): located in, IDA PMID:8663237; IEA
- PTPRM (protein tyrosine phosphatase receptor type M): is active in, IDA PMID:10753936 | located in, IDA PMID:15491993; IDA PMID:16380380
- PTPRU (protein tyrosine phosphatase receptor type U): located in, IDA PMID:12501215; IEA
- PXN (paxillin): is active in, IBA | located in, IMP (part of microvascular endothelial cell) PMID:25753039
- RAP1B (RAP1B, member of RAS oncogene family): located in, IDA PMID:20332120
- RASIP1 (Ras interacting protein 1): is active in, IBA | located in, IMP (has target end location endothelial cell of umbilical vein) PMID:26780829
- RPGRIP1L (RPGRIP1 like): located in, IDA PMID:21565611
- SCRIB (scribble planar cell polarity protein): located in, IDA PMID:15649318; IDA PMID:27380321
- SDCCAG8 (SHH signaling and ciliogenesis regulator SDCCAG8): located in, IDA PMID:20835237
- SRC (SRC proto-oncogene, non-receptor tyrosine kinase): located in, IDA PMID:22294297
- STEAP1 (STEAP family member 1): located in, TAS PMID:10588738
- STX3 (syntaxin 3): located in, IDA PMID:15576373
- TEK (TEK receptor tyrosine kinase): located in, IDA PMID:18425120
- TENM2 (teneurin transmembrane protein 2): located in, IDA PMID:21724987
- TIAM1 (TIAM Rac1 associated GEF 1): located in, IDA PMID:20332120
- TRPC4 (transient receptor potential cation channel subfamily C member 4): colocalizes with, IDA PMID:19996314
- TWF1 (twinfilin actin binding protein 1): located in, IEA; ISS PMID:12807912
- VCL (vinculin): located in, IMP (part of microvascular endothelial cell) PMID:25753039; ISS
- WDR1 (WD repeat domain 1): located in, IDA PMID:25792565

Genes annotated directly: located in, IEA (65):
ACTR3, ADD3, AKT1, ARHGEF6, CD2, CD2AP, CD3E, CDC42, CFL1, CLDN1, CORO1A, CSK, DAG1, DSC1, DSC2, DSG4, DSP, EPPK1, FAT2, FLRT3, FZD4, GJB3, GRB2, GRIA1, IQGAP1,
IQGAP3, ITGAL, JAM2, JCAD, KIT, KRT8, LAMA1, LAT, LCK, LCP2, NCK1, NGFR, P2RX7, PACSIN2, PCDH12, PCDHGA12, PDXP, PIK3R1, PLEKHA7, PRKCD, PRKCG, PRKCH, PRKD1, PTPN6, RAB13,
RHO, SGCA, SH3KBP1, SKAP1, SLC2A1, SLC2A2, SPECC1L, SV2A, THEMIS, TJP3, VAV1, WAS, WASF2, XIRP2, ZAP70

Genes annotated directly: is active in, IBA (22):
EPB41 EPB41L1 EPB41L2 FRMD1 FRMD6 KIRREL3 LIMS2 LIN7A LIN7B LPXN MAGI2 MPP1 MPP2 MPP3 MPP7 NPHS1 PALS2 PDZD11 PERP TGFB1I1 VSIG10 VSIG10L2

Genes annotated directly: located in, ISS; IEA (8):
CD53, CLDN18, FLRT1, FLRT2, MICALL2, NECTIN3, VANGL2, YAP1

Genes annotated directly: located in, ISS (4):
- CDC42BPA (CDC42 binding protein kinase alpha)
- CDC42BPB (CDC42 binding protein kinase beta)
- PLEKHG5 (pleckstrin homology and RhoGEF domain containing G5)
- RAPGEF2 (Rap guanine nucleotide exchange factor 2)

Genes annotated directly: is active in, IBA | located in, IEA (5):
DES, FRS2, MAGI3, TMEM47, USP53
